Organism: Rattus norvegicus
Source: miEAA, miRWalk GO mature

microRNAs (1):
rno-miR-494-3p

microRNA set: GO0070372 regulation of erk1 and erk2 cascade
